# normal intracellular protein transport during vegetative growth

Organism: Schizosaccharomyces pombe
Source: PomBase single-locus phenotype annotations

A cellular process phenotype observed in the vegetative growth phase of the life cycle in which protein transport in the cell is normal (i.e. indistinguishable from wild type).

Genes whose perturbation gives this phenotype (1):
- gga21 (adaptin family protein): gga21delta (deletion, Other) PMID:31341193

Further genes annotated to more specific terms (29):
tea2, alp14, lsd2, nup40, nup132, top2, amo1, tea4, nup61, sal3, ptr1, mal3, kap111, cut15, cut1, tip1, kap104, kap114, pim1, mod5, kap113, mto1, mor2, tea1, cdr1,
kap123, nro1, mep33, seh1

Identifier: FYPO:0005397
Parent terms: is a normal protein localization during vegetative growth; is a transport phenotype during vegetative growth
Child terms with annotated genes: normal protein import into nucleus during vegetative growth (19); normal protein export from nucleus during vegetative growth (2); normal protein localization to microtubule end during mitotic interphase (7); normal protein transport along microtubule during vegetative growth (6)
